propionate-CoA ligase activity
Drosophila melanogaster, Gene Ontology annotations

Catalysis of the reaction: ATP + propanoate + CoA = AMP + diphosphate + propanoyl-CoA.

Identifier: GO:0050218
Parent terms: is a short-chain fatty acid-CoA ligase activity
Aspect: molecular function
Evidence codes: IBA biological aspect of ancestor; IEA electronic annotation

Genes annotated directly (1):
- CG6432 (uncharacterized protein): enables, IEA; IBA
